Organism: Mus musculus
Source: MSigDB 2026.2.Mm, Mammalian Phenotype Ontology

Members (5):
- Adgrf5 (adhesion G protein-coupled receptor F5)
- Cby1 (chibby family member 1, beta catenin antagonist)
- Npc2 (NPC intracellular cholesterol transporter 2)
- Rab38 (RAB38, member RAS oncogene family)
- Sftpc (surfactant associated protein C)

Gene list: MP_INCREASED_ALVEOLAR_LAMELLAR_BODY_NUMBER
greater number of the specialized secretory organelles found in the cytoplasm of type II pneumocytes and involved in the synthesis, secretion, and reutilization of pulmonary surfactant
Exact source: MP:0010891
